Caspase 2 messenger RNA (CASP2 mRNA)
Therapeutic Target Database, clinical trial target

Gene: CASP2
Synonyms: Protease ICH1 (mRNA); Protease ICH-1 (mRNA); Neural precursor cell expressed developmentally downregulated protein 2 (mRNA); Neural precursor cell expressed developmentally down-regulated protein 2 (mRNA); NEDD2 (mRNA); NEDD-2 (mRNA); ICH1 (mRNA); Caspase2 subunit p12 (mRNA); CASP-2 (mRNA)
Class: mRNA target
EC number: EC 3.4.22.55
Function: Might function by either activating some proteins required for cell death or inactivating proteins necessary for cell survival. Associates with PIDD1 and CRADD to form the PIDDosome, a complex that activates CASP2 and triggers apoptosis in response to genotoxic stress. Involved in the activation cascade of caspases responsible for apoptosis execution.

Drugs by highest clinical status
Phase 3: QPI-1007
